ZNF418 (zinc finger protein 418)
Homo sapiens, ChEA3 tissue library, heart

Content: genes co-expressed with the factor in samples of this tissue

Co-expressed genes (300):
CNTRL, PTBP2, HFM1, ZFP14, TBC1D31, CEP192, RLF, GPRASP3, MPHOSPH9, ZNF250, RTTN, ZNF510, U2SURP, QSER1, DMC1, MIOS, ADGRL3, TUT4, ZNF700, ZNF782, ZFP82, SLF1, ANGEL2, ZNF644, ZNF426,
SPICE1, FUBP1, CEP70, UBR1, CENPI, ZNF780A, POLE2, ZFP1, ATF7IP, N4BP2, HACE1, CEP290, PACRGL, ZNF33B, ZNF285, ZNF557, ALS2, TDRD3, SUPT20H, CNTLN, HLTF, COG2, MAP3K4, PPWD1, INTS8,
TOP2B, TPP2, PDS5B, NUP160, KLF12, STAG1, RSBN1, GEMIN5, ZNF45, SOX5, IKZF2, KMT5B, SPEF2, ZFAND4, MAGI3, EEIG2, OXNAD1, THOC1, CCDC88A, AGO4, CENPC, ZNF431, HEMK2, LEMD3, DEPDC5,
ELP3, ZNF254, RBM26, GTF3C3, ZNF135, CEP44, CSRNP3, HEATR5B, ATAD2B, ZNF678, MAP4K3, MRPL42, ZNF233, PAXIP1, RCBTB1, LTN1, TRAPPC8, ZNF234, PMS1, ZNF594, ZNF451, WDR35, ARID2, ZNF420, HECTD2,
TTC12, PCM1, CEP43, RANBP17, FRRS1, ZMYM4, ZBTB14, MCM8, MLH3, B3GALNT2, TIA1, BARD1, NUP155, RBL1, ZNF530, ZRANB3, RAPGEF6, TCEANC, SMARCAD1, NEMP2, KCTD3, NSMCE2, EMSY, TFAM, COP1,
MBTD1, TTC21B, PXYLP1, ZNF776, JMJD1C, ZNF606, DCLRE1C, CEP95, ERBB4, LRP6, SETD2, EXOC2, CCNE2, CCNT2, DMTF1, PIK3C3, NUP58, WDR76, ZNF660, NUP88, CNOT6, CTNNB1, FANCL, NCBP1, SP4,
TP53BP1, KATNAL2, CPSF6, RBBP8, CHD6, MYNN, WDFY3, TARBP1, TPR, ASPM, ATE1, GAS2L3, FAM111B, ZNF235, SCAF8, PLXNC1, KIF20B, ZNF714, ZNF559, UBR5, GABPB1, REST, POLD3, CPAP, ZBTB34,
CEP350, CBLL1, MIS18BP1, DLG2, KLHL13, ZSCAN12, ANKAR, STK33, MSH3, ZNF461, GDAP1, MIER3, PAN3, RNASEH2B, MCM9, FAM76B, SMC6, BMPR1A, ZFX, ZNF182, LRPPRC, TASOR, RNGTT, ZNF551, ABI2,
FSD1L, PRIMPOL, ZBTB10, STRN3, BLTP3B, PYGO1, ARL5B, LRRC34, DYRK1A, CEP295, DENND4C, RARB, PANK3, NIPBL, LIN9, MSANTD2, ESCO2, KLHL23, MED17, MATR3, UTP20, OFD1, ZNF518B, FIGNL1, ZNF627,
ZFP62, ZNF33A, IL17RD, CDK6, SPIN1, ZGRF1, SF3B1, CDKAL1, DCLRE1A, MYO9A, ZNF654, ERCC6L2, ZNF445, FAM135A, ZNF697, CCDC150, USP1, ANLN, ZNF521, ICE2, WDR75, METTL4, ZNF480, NAA16, GLMN,
ANKRD26, CHD8, XRCC2, TOPBP1, ECT2, ZNF407, UBN2, BLTP1, IFT88, RBM41, RBM12, CKAP5, BDP1, SPATA7, PBX1, HAUS6, DENND5A, LIN7A, SLC27A6, INTS2, CNOT10, DNAJC24, YPEL1, MIB1, TNKS,
MED23, SECISBP2, GEN1, DZANK1, NUDT21, KIAA1143, DNAAF11, THUMPD2, LIN54, RUFY2, GTPBP10, GPSM2, HHAT, IFT172, NOL9, DHTKD1, ZNF107, CRYBG3, CIP2A, ZNF236, MAPK8, IFT74, TAF2, FRMD4B, SMAD5
